# jmjd-2 (Lysine-specific demethylase 4)

Organism: Caenorhabditis elegans
Source: ChIP-Atlas target genes
Method: ChIP-seq peaks within 1 kb of the transcription start site, averaged over public experiments; at most 1,000 genes are listed

Genes ranked by mean peak score (1000):
frm-5.2, spat-3, usp-39, nep-18, wbp-4, F56G4.6, eif-2Bbeta, Y47H9C.8, fbxb-58, hgap-2, ins-39, lron-10, hpr-9, mrpl-28, T27A8.7, sto-4, npp-8, lig-4, akap-17A, clk-2, C07H6.2, zip-4, nol-58, wee-1.3, Y53C12A.6,
Y53C12A.11, sop-2, smgl-2, Y37E11AM.2, ZC204.13, mog-4, B0250.5, F25H9.7, ppcd-1, T24D8.6, ZC506.1, B0511.11, K04C1.2, ZC8.6, epg-8, cpn-3, W04C9.4, C55C3.8, spat-2, mecr-2, Y43F8C.3, eelo-1, lin-36, trm-2A, F55G7.1,
rpa-2, npp-19, cct-8, Y55F3AR.2, ari-1.4, ostd-1, nbet-1, Y59E9AL.36, ztf-17, sco-1, C01F1.6, rml-4, K08F11.1, mvk-1, his-37, C50F4.6, maa-1, C18D11.3, snpc-4, sdc-2, chmp-7, tag-124, E02H1.1, cdk-11.2, bag-1,
F38A1.8, zig-11, C24H10.2, nduf-9, Y53G8AL.4, sqd-1, rpl-13A, lias-1, eif-3.I, abtm-1, Y56A3A.7, rpl-35, set-21, rpl-7A, mek-5, C37A2.8, ztf-3, dnc-3, hpo-29, T26E3.4, Y39G8B.2, gly-5, sqv-6, Y50D4C.6, ceh-92,
Y66D12A.6, rif-1.1, F11E6.10, M162.15, mrpl-55, cku-80, R07E5.7, tmed-10, urm-1, taf-11.3, C52B9.4, npp-2, mei-1, C55A6.10, C55A6.1, arp-1, srpa-72, F08D12.12, C26H9A.3, prcc-1, lin-46, R186.8, R186.3, C39E9.12, citk-1,
mrps-18B, prp-9, snx-13, F46H5.2, pfs-2, agl-1, acs-13, rpt-3, Y20F4.8, F48A11.4, fkb-7, F07E5.5, B0511.12, rbx-1, ZK287.7, Y48C3A.20, rpl-5, col-38, vps-37, sas-6, Y45F10D.7, R166.2, bet-2, immp-1, gbf-1,
uev-1, F39B2.3, C31E10.6, C31E10.5, nep-26, mdt-22, col-72, clpp-1, M02B1.3, spcs-2, mrg-1, ubc-6, aka-1, phf-10, nhr-15, ile-1, nmt-1, let-70, klc-1, atg-7, nra-3, nefr-1, sep-1, prmt-9, atg-3,
Y55F3AM.9, txdc-9, popl-1, mrps-17, rpt-5, rad-8, nra-2, lpd-6, lin-53, dscc-1, snr-6, Y49E10.16, iff-2, F54C9.14, tcab-1, set-16, eif-3.H, drr-2, apg-1, C41D11.3, zipt-11, rpa-4, rps-4, Y43B11AR.3, crh-1,
eif-3.G, set-26, tsr-2, Y105C5A.1272, Y105C5A.1268, pdhb-1, dyf-3, tgn-38, rps-16, mut-15, mrpl-51, fib-1, T12G3.6, T12G3.11, rpl-37A, cyl-1, bop-1, C52E4.7, dnc-2, pinn-1, C27C12.4, C27C12.1, Y65A5A.2, tasp-1, rnf-113,
K01G5.10, spc-1, rps-28, Y53F4B.7, Y41D4B.4, fem-1, drp-1, rpl-19, ubxn-6, eif-1.A, H06H21.37, mafr-1, lin-7, Y54G11A.9, Y54G11A.17, elof-1, K04F10.7, xnp-1, cbp-1, mter-4, vang-1, Y50D4A.5, Y50D4A.1, mai-2, rpl-14,
gex-2, F59A6.11, rsp-6, kin-29, C33H5.13, trm-1, ints-2, hmgs-1, F25B4.4, swsn-7, grld-1, cox-6C, smo-1, K12C11.7, rpl-18A, cyc-2.1, Y17G9B.5, F10E7.5, disl-2, T24G10.2, nola-3, haf-9, epg-7, apa-2, hex-3,
fbxb-85, tmie-1, T11G6.5, ubc-18, R01H2.8, npp-16, ndab-1, mrpl-45, Y119D3B.12, maph-1.1, rps-23, dpm-3, W04A8.6, mix-1, R06F6.12, idi-1, grp-1, dpy-30, K06H7.7, epn-1, wdr-46, rps-27, picd-1, rsa-2, eat-16,
idh-2, C34F6.7, C34F6.5, kin-19, hel-1, daf-19, C26D10.4, rpl-7, rab-11.1, hrpf-1, C45G9.2, C45G9.11, hrpf-2, bli-6, rpb-10, moag-4, erd-2.2, dpff-1, ttc-5, Y20F4.4, saps-1, raga-1, tufm-1, rbmx-2, C30B5.2,
tag-322, imp-3, smc-4, F35G12.7, pbs-4, T26A8.4, pdtf-1, teg-1, mcm-10, sod-1, rbpl-1, rab-7, mex-1, W03C9.5, M70.5, cnk-1, wht-3, har-1, cdc-37, W08F4.3, mcm-4, Y39G10AR.32, sup-46, suca-1, unc-108,
rpn-11, K07D4.2, cept-2, tlf-1, rde-4, cox-14, cdk-8, Y70G10A.4, gcn-1, F28H1.5, srbc-79, C15H9.4, rpn-13, let-767, nog-1, gex-3, T07A9.15, rpl-6, rpl-36A, rpl-22, nuo-1, mdt-1.2, ify-1, glp-4, C09H10.4,
sna-2, T13F2.6, dock-11, F22G12.4, rpl-10L, ints-11, rps-19, hsr-9, C09G1.2, rpl-15, K11H12.8, K11H12.1, F25H9.2, jtr-1, drr-1, Y77E11A.7, K07E3.2, ndua-7, C03H5.5, C03H5.3, nfya-1, lsd-1, C53C11.4, fmo-5, C02F12.8,
trf-2, pbs-7, F39H11.1, mbk-1, apc-10, AH10.2, dph-3, dcaf-1, mrps-16, ilcr-2, bub-3, Y54G9A.7, W04B5.5, W04B5.3, sec-61.G, F32D8.7, F32D8.13, zwl-1, nxt-1, dot-1.1, zyg-8, arx-3, rpl-3, edc-4, C34D4.4,
orc-1, miz-1, dhs-11, ncs-2, rpl-11.2, F13H8.2, pcaf-1, Y62H9A.9, nars-1, cwf-19L2, slc-36.4, npp-18, Y73F8A.14, rpl-10a, Y71F9AL.9, fkb-6, F31D4.2, T07F10.3, rpt-6, hsp-3, his-72, fnta-1, cyn-10, cogc-8, C15H9.5,
eif-3.J, gcn-2, Y81G3A.1, Y62E10A.3, cav-2, micu-3, his-6, his-5, F44B9.8, mig-5, cct-1, nol-56, Y25C1A.8, lmp-1, set-18, rgr-1, gpr-2, rpl-34, ppm-1.H, memb-1, rps-24, pnn-1, T04G9.6, gld-3, T07F8.4,
rcat-1, F10E7.11, R07E4.5, R07E4.3, polk-1, lin-15B, gpr-1, pabp-2, nuaf-1, marc-3, bir-2, vps-72, C17E4.11, trap-3, sec-61.B, Y80D4G.2, pqn-51, K11D12.14, F45E12.5, did-2, cnep-1, etfb-1, coh-1, fau-1, rpl-39,
gst-43, copa-1, C26F1.3, ZC434.4, dhhc-3, ess-2, F42H10.2, T24B8.3, trpp-9, dars-1, ctr-9, Y57G11C.8, npl-4.1, his-66, his-65, his-58, his-57, his-47, cyp-31A2, fbxa-141, sphk-1, nbs-1, madd-3, ska-3, rps-12,
his-68, his-67, alg-5, AC8.3, AC8.10, pqn-53, F59E12.6, F59E12.15, F19B10.1, wrt-5, pcn-1, snb-1, set-3, bud-31, abcf-2, T27E9.2, clec-9, rpt-4, nfyc-1, isw-1, his-64, his-63, W02H5.2, W02H5.19, W02H5.11,
C34F6.9, ubq-2, mcm-3, frg-1, cdl-1, ZK1010.2, nssp-71, ska-1, Y106G6H.16, pqn-59, mdt-26, ift-43, fut-3, rfc-4, eef-1A.1, snr-7, hmg-4, Y71F9B.6, T20B12.3, F56C9.10, sec-24.1, ttll-4, gldi-8, nlp-4, col-52,
vps-39, exos-3, tbcd-1, Y32B12B.2, Y32B12B.1, C33A12.3, rplp-1, phb-1, cdc-48.1, rpl-27A, rps-10, tmem-39, lsy-2, wdr-5.1, rps-27A, rps-15A, rbm-42, polh-1, pdr-1, mdt-29, glit-1, dnj-14, cyk-4, grwd-1, trap-2,
ile-2, ZK1248.19, ZK1248.15, cpsf-4, F11A10.5, lin-66, pqn-15, snt-2, rps-29, pcf-11, trap-1, C56G2.9, mbf-1, apm-1, nse-4, F01F1.3, F01F1.15, F01F1.11, czw-1, F20D12.12, AC8.11, rps-3A, ifet-1, ZK673.4, imp-1,
gskl-2, rme-8, qars-1, Y41E3.7, rpl-41.2, rpl-41.1, gnrr-1, ubc-12, rbm-3.2, rbm-3.1, dnj-7, Y69H2.7, C36E6.2, ttr-54, tsp-12, slc-36.1, sax-1, pigs-1, lgg-1, klp-19, ech-5, copg-1, tmem-24, R11G1.2, F56B3.11,
F39E9.14, F54B11.11, spat-1, epc-1, Y111B2A.12, F57C2.5, his-18, his-17, frpr-13, sec-5, pir-1, his-60, his-59, nth-1, npl-4.2, mcm-5, epg-5, eif-3.L, Y39B6A.43, ZK637.4, ZK637.14, pck-2, mppb-1, fem-3, thoc-7,
rpl-29, B0513.4, prp-31, mat-1, cox-5A, isp-1, islo-1, gsa-1, tre-1, dad-1, snu-23, serp-1.1, ima-3, H35N09.2, H35N09.1, rer-1, F46C5.9, sem-5, rps-7, F45F2.10, arp-11, cbpl-1, slc-30A5, adt-2, Y105E8A.2,
snr-5, cuc-1, adpr-1, Y73E7A.6, nonu-1, F26A1.1, pqn-20, rplp-2.1, etfm-1, rpl-30, pab-1, spin-4, rsp-3, srr-10, sms-2, clic-1, arr-1, W05H12.4, C01A2.1, rpn-6.1, F57B9.1, ife-2, vha-1, sqv-3, npp-20,
hxk-3, his-50, his-49, his-28, his-27, K06C4.1, F07B7.8, zfp-3, T24B8.7, W03H9.2, ced-5, F01D4.5, pgam-5, npp-21, ZK643.5, ZK643.2, F26G1.1, snr-1, F20D1.3, sqv-4, sams-3, rpia-1, mutd-1, mrps-28, cyn-8,
cyn-12, B0280.9, hut-1, dog-1, Y55D9A.2, F33H2.2, umps-1, W02D3.4, W02D3.13, mep-1, supr-1, dnj-28, act-4, T26G10.1, T07F12.2, rpb-12, daf-10, aly-2, C53H9.4, rpl-38, eef-1A.2, hcp-3, sut-2, enu-3.1, Y61A9LA.3,
smrd-1, F33H2.3, gon-14, W04A8.2, W04A8.1, wrm-1, nhr-247, his-9, his-26, his-25, his-14, his-13, his-10, M02E1.1, ppfr-4, Y71H2B.4, T07A9.14, C04A11.2, brc-1, mboa-6, let-630, hcp-6, C15C6.3, thoc-5, rps-20,
hsp-60, ekl-4, Y53F4B.26, Y22D7AL.10, eef-2, clsp-1, vps-60, osm-11, T25D1.3, F41E6.15, srh-71, T10D4.6, mec-6, gpb-1, F44E5.17, panl-3, arl-5, mrps-24, mrpl-1, emc-6, nstp-10, his-35, ehbp-1, vps-33.2, dnj-8,
spcs-3, aco-1, K12H4.5, K12H4.3, pas-6, CD4.11, his-4, his-3, rab-18, par-2, kbp-4, asb-2, xpo-2, tdp-1, nol-14, mlc-5, hip-1, F44G4.3, tim-1, mel-32, ZK1098.2, Y75B8A.23, pqn-21, natb-1, cye-1,
ccar-1, abhd-12, M01E5.4, F32D8.5, F32D8.4, F32D8.14, Y54F10AL.1, rgs-6, F13A7.14, dyf-2, cul-2, pqn-39, rpl-11.1, T22F3.2, Y94H6A.5, dnj-11, eelo-2, F38A5.2, gsox-1, pqn-27, Y54B9A.1, E01G4.3, gmps-1, cap-2, dhhc-10,
algn-10, F36D3.1, spt-5, bre-5, rpoa-1, rps-17, cyn-7, bath-36, cacn-1, R04F11.5, R04F11.2, ZK686.3, syf-2, K04G7.1, aps-2, mrps-15, asg-1, cct-5, atf-7, F25F2.1, pigv-1, T13C5.6, T09B4.2, C14F11.7, rpl-13,
agef-1, K07E3.1, C35B1.2, lsy-13, gtsf-1, F09E5.8, ccnk-1, Y54G11A.2, R11H6.5, rps-25, egl-30, cey-1, his-56, his-55, his-46, his-45, Y73B3A.4, B0035.21, mrps-7, eel-1, Y57G11C.3, eef-1G, ctf-4, fcd-2, Y41E3.8,
F16B12.6, smc-3, rha-1, gly-9, ddx-19, T07D4.5, his-24, hsp-6, his-32, his-31, ZK973.11, ZK973.1, C37H5.5, klp-18, cogc-2, pdi-6, Y71H2AM.6, icln-1, cpna-3, F56C3.7, znf-706, vha-8, rsp-2, rsp-1, C17H12.2,
mag-1, ZK154.4, Y39A3CL.4, Y39A3CL.3, top-2, prp-19, npp-3, emb-1, K10D2.5, nasp-2, C50B6.3, patr-1, dna-2, Y59A8B.24, F48B9.8, ubl-5, glr-6, F53A3.7, spig-16, rga-4, Y62H9A.7, his-62, his-61, sluh-7, fbxa-67,
fbxa-11, F07F6.8, rfgp-2, F07F6.2, rpl-4, pqn-70, B0041.8, vha-3, vha-11, aqp-10, Y38F2AL.12, selt-1.1, icl-1, lin-9, air-2, B0207.6, ndk-1, F48F7.6, cert-1, klp-13, hrpr-1, Y42H9AR.1, mrpl-37, lin-38, ergi-2
